microRNA set: Autoimmune Diseases
Species: Homo sapiens
Database: miEAA, miRWalk Diseases mature

microRNAs (4):
- hsa-miR-146a-5p
- hsa-miR-148a-3p
- hsa-miR-21-5p
- hsa-miR-409-3p
